Transcription factor: HOXB2 (homeobox B2)
Species: Homo sapiens
Database: ChEA3 tissue library, ovary
Content: genes co-expressed with the factor in samples of this tissue

Co-expressed genes (300):
HOXB3, HOXB5, HOXB6, CNRIP1, VIM, TMEM171, PBX3, CCDC137, METAP2, MTDH, EIF2S2, MAP7D3, NUF2, SNRPCP3, NSA2, HOXB9, ALYREF, PABPC1, HSF2, SKA3, UCK2, SAAL1, GNPNAT1, AC009120.3, RUMY4,
TWIST2, RIPPLY2, TOP2A, EIF3F, EMP1, SGCZ, SIX1, RP11-12A20.12, CBX1, TAF5, AC104451.2, ARHGAP11A, RP11-810K23.10, RP11-494O16.3, NKX2-8, CDCA4, HNRNPD, LBX1, TEX15, MSRB3, SRSF2, RUMY2, CDCA2, MRPS27, DIMT1,
NAP1L1, PSMD3, HGF, METTL23, TRBV26OR9-2, RP11-323I15.3, METAP1D, CCDC59, FBXO5, ASPM, CALHM4, LTV1, MAPKAP1, NCAPG, SYPL2, LHX8, GOPC, SOCS2, CCDC28A-AS1, DUSP12, HOXB7, RP11-776K3.1, SNRPA, FBXO30, BRD7,
PSMD2, AC055876.1, PDSS1, DDX43P3, RP11-810K23.9, GTF2H2C_2, EXOSC3, RP11-543P15.1, FAM27B, YARS2, SNX5, MND1, SERBP1, SAMD1, PAX9, CLMB, SSRP1, B4GALT6, DLX1, MED19, USP7, DLX2, BUD13, MED1, XRCC4,
TACC3, CLSPN, YWHAB, KRTAP2-3, ELK3, RP11-564D11.3, ERCC6L, EIF3J, FOXD1, YBX1, SLBP, LMNB1, AC244489.1, MFF, RP11-578F21.10, RIOX1, TCP1, KIF18A, FERMT2, TUBA1C, SATB1, KIF14, SSB, RGS10, TYRP1,
POLE2, SMC4, RP11-667M19.1, RP4-800M22.1, FNDC8, NTNG1, SLC35G1, ANKRD34A, RBL1, RAD17, HNRNPM, ADRB2, CDH4, RP11-746P2.3, MARCHF4, HOXB8, NASP, CDC20, CEBPZ, AC005363.9, PLAAT1, CCDC112, SRSF9, FZD8, RP13-228J13.5,
PLD6, BTF3, TCHP, NR2C1, ATP1B3, TLE4, MSRA, KIF11, WDR5, WNT5B, RP11-57A19.4, U2SURP, HMGB1P24, ALX1, NUDT11, HMMR, PPP2R2A, RP11-666A1.4, RP11-763B22.11, DCUN1D5, SNRPF, FJX1, TFDP1, HJURP, RPL13AP20,
EIF5B, CAP2, PBK, SMC3, RWDD1, CDC50B, PINX1, FXN, POP1, NPIPA3, VSTM1, RBM17P1, TMEM158, KPNB1, E2F7, RTN1, SETD9, FOXL1, DEFB109D, CDCA8, KIF4A, CCT8, PABIR1, DDX42, CDC27,
ANO3, C11orf68, JPT1, DNAJC7, ROCK1, RIOX2, HNRNPA1, AP3B1, MMRN1, TARS1, RP11-79D8.2, MCM10, PCNPP3, WDR75, SRP68, SYNCRIP, GSTM3P1, PRSS3P4, CENPE, CTB-60B18.15, XPA, BATF3, DDX46, UTP15, SNAI2,
CCNB1, TPR, TPX2, CTB-60B18.6, ZC3H15, EME1, ADNP2, CTD-3199J23.6, SPRY2, RP11-120B7.1, MED30, PFN4, SMC2, CHD1L, CEP55, G0S2, IGKV1OR-2, WBP4, HNRNPA1P55, ELOVL4, POLR1E, GCSHP5, CAVIN1, ARMC9, ZNF602P,
RP11-466G12.2, MRFAP1, AHCTF1, H2AX, ACSL3, BRCA1, KIF20B, PERM1, RAVER2, HNRNPCP2, RP11-262H14.11, CKAP2, RDH14, HNRNPDL, FEN1, EEF1E1P1, TBX2, NUDT5, CWC27, SASS6, RRAS2, UPF3AP3, NIFK, DDX1, COLGALT2,
RP11-758N13.3, ETV1, RRM2, WDHD1, MED31, DLG1, KIF2C, PSMD1, TSACC, RP11-1029F8.1, CKAP5, H2AZ1, ZFP69, LRRC20, RBM17P4, HMGN1P15, LMNB2, SF3A3, YBX3, ZMAT2, CCDC18, MTERF3, PKIA, GTSE1, API5
